# acromesomelic dysplasia 4

Organism: Homo sapiens
Source: GenCC gene-disease validity submissions

Genes (1):
- PRKG2 (protein kinase cGMP-dependent 2): strong (autosomal recessive, Labcorp Genetics (formerly Invitae)) PMID:19149413 PMID:33106379; strong (autosomal recessive, G2P) PMID:33106379 PMID:34782440; strong (autosomal recessive, PanelApp Australia) PMID:33106379 PMID:34782440

Identifier: MONDO:0030553
